# negative regulation of centriole-centriole cohesion (GO:1903126)

Organism: Homo sapiens
Source: miEAA, GO Annotations indirect mature

microRNAs (7):
hsa-miR-1279, hsa-miR-128-3p, hsa-miR-186-5p, hsa-miR-4652-3p, hsa-miR-4668-5p, hsa-miR-4778-5p, hsa-miR-92a-3p
